Organism: Homo sapiens
Source: DGIdb

Targets (43):
- ABL1 (ABL proto-oncogene 1, non-receptor tyrosine kinase): DTC
- ACVR1 (activin A receptor type 1): DTC
- ALK (ALK receptor tyrosine kinase): DTC
- AURKA (aurora kinase A): DTC
- AURKB (aurora kinase B): DTC
- AXL (AXL receptor tyrosine kinase): DTC
- BLK (BLK proto-oncogene, Src family tyrosine kinase): DTC
- BRSK1 (BR serine/threonine kinase 1): DTC
- EPHA2 (EPH receptor A2): DTC
- FER (FER tyrosine kinase): DTC
- FGFR1 (fibroblast growth factor receptor 1): DTC
- FGFR3 (fibroblast growth factor receptor 3): DTC
- FLT1 (fms related receptor tyrosine kinase 1): DTC
- FLT4 (fms related receptor tyrosine kinase 4): DTC
- FRK (fyn related Src family tyrosine kinase): DTC
- FYN (FYN proto-oncogene, Src family tyrosine kinase): DTC
- ITK (IL2 inducible T cell kinase): DTC
- KDR (kinase insert domain receptor): inhibitor; ChEMBL, DTC, GuideToPharmacology, TTD
- LCK (LCK proto-oncogene, Src family tyrosine kinase): DTC
- LTK (leukocyte receptor tyrosine kinase): DTC
- LYN (LYN proto-oncogene, Src family tyrosine kinase): DTC
- MAP4K2 (mitogen-activated protein kinase kinase kinase kinase 2): DTC
- MAP4K4 (mitogen-activated protein kinase kinase kinase kinase 4): DTC
- MAP4K5 (mitogen-activated protein kinase kinase kinase kinase 5): DTC
- MAPK14 (mitogen-activated protein kinase 14): DTC
- MAPK9 (mitogen-activated protein kinase 9): DTC
- MARK2 (microtubule affinity regulating kinase 2): DTC
- MARK3 (microtubule affinity regulating kinase 3): DTC
- MET (MET proto-oncogene, receptor tyrosine kinase): DTC
- MINK1 (misshapen like kinase 1): DTC
- PDGFRA (platelet derived growth factor receptor alpha): DTC
- PDGFRB (platelet derived growth factor receptor beta): DTC
- PHKG2 (phosphorylase kinase catalytic subunit gamma 2): DTC
- PLK4 (polo like kinase 4): DTC
- PTK6 (protein tyrosine kinase 6): DTC
- RET (ret proto-oncogene): DTC
- ROS1 (ROS proto-oncogene 1, receptor tyrosine kinase): DTC
- SLK (STE20 like kinase): DTC
- SRC (SRC proto-oncogene, non-receptor tyrosine kinase): DTC
- SRMS (src-related kinase lacking C-terminal regulatory tyrosine and N-terminal myristylation sites): DTC
- TAOK1 (TAO kinase 1): DTC
- VEGFA (vascular endothelial growth factor A): TTD
- YES1 (YES proto-oncogene 1, Src family tyrosine kinase): DTC

Compound: CP-547632
